Organism: Homo sapiens
Source: Human Reference Atlas ASCT+B tables
Organ: fallopian tube
References: https://doi.org/10.1016/j.celrep.2021.108978

Gene markers (2):
- OVGP1 (oviductal glycoprotein 1)
- PAX8 (paired box 8)

Cell type: fallopian tube secretory epithelial cell, fallopian tube
Located in: cuboidal oviduct epithelium
